# RB1 (RB transcriptional corepressor 1)

Organism: Homo sapiens
Source: LncTarD

Negatively regulated targets (1):
- MEG3 (maternally expressed 3): Lung cancer, DNA methylation, cell proliferation(-);RB signaling pathway(-); PMID 27832204
